Relations of Homo sapiens PLSCR1 in MSigDB transcription factor motif sets, through Pathway Commons

PLSCR1 has its expression controlled by LEF1; STAT5A; STAT5B; TCF4.